# endometriosis

Organism: Danio rerio
Source: Alliance of Genome Resources disease annotations
Evidence codes: IEA electronic annotation

A female reproductive system disease characterized by the growth of endometrial tissue outside the uterine body.

Associated genes (73):
- ar (androgen receptor): implicated via orthology, IEA based on AR (Hsa)
- baxa (BCL2 associated X, apoptosis regulator a): implicated via orthology, IEA based on Bax (Rno)
- bcl2a (BCL2 apoptosis regulator a): marker via orthology, IEA based on BCL2 (Hsa) | implicated via orthology, IEA based on Bcl2 (Rno)
- bcl2b (BCL2 apoptosis regulator b): marker via orthology, IEA based on BCL2 (Hsa)
- bcl2l1 (BCL2 like 1): implicated via orthology, IEA based on Bcl2l1 (Rno)
- birc5a (baculoviral IAP repeat containing 5a): implicated via orthology, IEA based on Birc5 (Rno)
- ccl35.1 (chemokine (C-C motif) ligand 35, duplicate 1): marker via orthology, IEA based on Ccl5 (Rno)
- ccl35.2 (chemokine (C-C motif) ligand 35, duplicate 2): marker via orthology, IEA based on Ccl11 (Rno), Ccl5 (Rno)
- ccl38.1 (chemokine (C-C motif) ligand 38, duplicate 1): marker via orthology, IEA based on CCL2 (Hsa), Ccl11 (Rno)
- ccl38.6 (chemokine (C-C motif) ligand 38, duplicate 6): marker via orthology, IEA based on CCL2 (Hsa), Ccl11 (Rno)
- cd36 (CD36 molecule (CD36 blood group)): marker via orthology, IEA based on CD36 (Hsa)
- csf1a (colony stimulating factor 1a (macrophage)): marker via orthology, IEA based on CSF1 (Hsa)
- csf1b (colony stimulating factor 1b (macrophage)): marker via orthology, IEA based on CSF1 (Hsa)
- ctnnb1 (catenin beta 1): marker via orthology, IEA based on CTNNB1 (Hsa)
- ctnnb2 (catenin, beta 2): marker via orthology, IEA based on CTNNB1 (Hsa)
- cxcl8a (C-X-C motif chemokine ligand 8a): marker via orthology, IEA based on CXCL8 (Hsa)
- cxcl8b.1 (C-X-C motif chemokine ligand 8b, tandem duplicate 1): marker via orthology, IEA based on CXCL8 (Hsa)
- cxcl8b.3 (C-X-C motif chemokine ligand 8b, tandem duplicate 3): marker via orthology, IEA based on CXCL8 (Hsa)
- cyp19a1a (cytochrome P450 family 19 subfamily A member 1a): implicated via orthology, IEA based on Cyp19a1 (Rno) | marker via orthology, IEA based on CYP19A1 (Hsa)
- cyp19a1b (cytochrome P450 family 19 subfamily A member 1b): implicated via orthology, IEA based on Cyp19a1 (Rno) | marker via orthology, IEA based on CYP19A1 (Hsa)
- cyp1a (cytochrome P450, family 1, subfamily A): marker via orthology, IEA based on CYP1A1 (Hsa)
- dnmt1 (DNA methyltransferase 1): marker via orthology, IEA based on DNMT1 (Hsa)
- dnmt3aa (DNA methyltransferase 3 alpha a): marker via orthology, IEA based on DNMT3A (Hsa)
- dnmt3ab (DNA methyltransferase 3 alpha b): marker via orthology, IEA based on DNMT3A (Hsa)
- dnmt3ba (DNA methyltransferase 3 beta, duplicate a): marker via orthology, IEA based on DNMT3B (Hsa)
- dnmt3bb.1 (DNA methyltransferase 3 beta, tandem duplicate b.1): marker via orthology, IEA based on DNMT3B (Hsa)
- dnmt3bb.2 (DNA methyltransferase 3 beta, tandem duplicate b.2): marker via orthology, IEA based on DNMT3B (Hsa)
- dnmt3bb.3 (DNA methyltransferase beta, tandem duplicate b.3): marker via orthology, IEA based on DNMT3B (Hsa)
- ebag9 (estrogen receptor binding site associated antigen 9): marker via orthology, IEA based on EBAG9 (Hsa)
- egr1 (early growth response 1): marker via orthology, IEA based on Egr1 (Rno)
- esr1 (estrogen receptor 1): implicated via orthology, IEA based on ESR1 (Hsa)
- ezh2 (enhancer of zeste 2 polycomb repressive complex 2 subunit): implicated via orthology, IEA based on Ezh2 (Rno)
- fgfr2 (fibroblast growth factor receptor 2): marker via orthology, IEA based on FGFR2 (Hsa)
- foxp3a (forkhead box P3a): marker via orthology, IEA based on FOXP3 (Hsa)
- foxp3b (forkhead box P3b): marker via orthology, IEA based on FOXP3 (Hsa)
- gc (GC vitamin D binding protein): marker via orthology, IEA based on GC (Hsa)
- ghrh (growth hormone releasing hormone): marker via orthology, IEA based on GHRH (Hsa)
- hdac3 (histone deacetylase 3): implicated via orthology, IEA based on Hdac3 (Mmu)
- ifng1 (interferon gamma 1): marker via orthology, IEA based on IFNG (Hsa)
- ifng1r (interferon gamma related): marker via orthology, IEA based on IFNG (Hsa)
- il10 (interleukin 10): implicated via orthology, IEA based on Il10 (Rno)
- kdr (kinase insert domain receptor (a type III receptor tyrosine kinase)): marker via orthology, IEA based on Kdr (Rno)
- lyn (LYN proto-oncogene, Src family tyrosine kinase): marker via orthology, IEA based on Lyn (Rno)
- mdka (midkine a): marker via orthology, IEA based on MDK (Hsa)
- mdkb (midkine b): marker via orthology, IEA based on MDK (Hsa)
- mhc2d8.45b1 (major histocompatibility complex class II d8.45b1): implicated via orthology, IEA based on HLA-DRB1 (Hsa)
- mhc2dab (major histocompatibility complex class II DAB gene): implicated via orthology, IEA based on HLA-DRB1 (Hsa)
- mhc2dbb (major histocompatibility complex class II DBB gene): implicated via orthology, IEA based on HLA-DRB1 (Hsa)
- mhc2dcb (major histocompatibility complex class II DCB gene): implicated via orthology, IEA based on HLA-DRB1 (Hsa)
- mhc2dgb (major histocompatibility complex class II DGB gene): implicated via orthology, IEA based on HLA-DRB1 (Hsa)
- mmp2 (matrix metallopeptidase 2): marker via orthology, IEA based on Mmp2 (Rno)
- mmp9 (matrix metallopeptidase 9): marker via orthology, IEA based on Mmp9 (Rno)
- nfkbiab (nuclear factor of kappa light polypeptide gene enhancer in B-cells inhibitor, alpha b): marker via orthology, IEA based on Nfkbia (Rno)
- pgr (progesterone receptor): implicated via orthology, IEA based on PGR (Hsa) | marker via orthology, IEA based on Pgr (Rno)
- plk1 (polo-like kinase 1 (Drosophila)): marker via orthology, IEA based on PLK1 (Hsa)
- ptges (prostaglandin E synthase): marker via orthology, IEA based on PTGES (Hsa)
- ptgs2a (prostaglandin-endoperoxide synthase 2a): implicated via orthology, IEA based on Ptgs2 (Rno)
- ptgs2b (prostaglandin-endoperoxide synthase 2b): implicated via orthology, IEA based on Ptgs2 (Rno)
- ptk2aa (protein tyrosine kinase 2aa): marker via orthology, IEA based on PTK2 (Hsa)
- ptk2ab (protein tyrosine kinase 2ab): marker via orthology, IEA based on PTK2 (Hsa)
- ptpn22 (protein tyrosine phosphatase non-receptor type 22): implicated via orthology, IEA based on PTPN22 (Hsa)
- rnasel2 (ribonuclease like 2): marker via orthology, IEA based on ANG (Hsa)
- rnasel3 (ribonuclease like 3): marker via orthology, IEA based on ANG (Hsa)
- runx1 (RUNX family transcription factor 1): marker via orthology, IEA based on Runx1 (Rno)
- sele (selectin E): marker via orthology, IEA based on Sell (Rno)
- serpinf1 (serpin peptidase inhibitor, clade F (alpha-2 antiplasmin, pigment epithelium derived factor), member 1): implicated via orthology, IEA based on SERPINF1 (Hsa) | marker via orthology, IEA based on Serpinf1 (Rno)
- tnfa (tumor necrosis factor a (TNF superfamily, member 2)): implicated via orthology, IEA based on Tnf (Rno)
- tnfrsf1b (tumor necrosis factor receptor superfamily, member 1B): implicated via orthology, IEA based on TNFRSF1B (Hsa)
- vegfaa (vascular endothelial growth factor Aa): marker via orthology, IEA based on Vegfa (Rno)
- vegfab (vascular endothelial growth factor Ab): marker via orthology, IEA based on Vegfa (Rno)
- vip (vasoactive intestinal peptide): marker via orthology, IEA based on VIP (Hsa)
- vipb (vasoactive intestinal peptide b): marker via orthology, IEA based on VIP (Hsa)
- zgc:153993 (zgc:153993): implicated via orthology, IEA based on Bax (Rno)

Further genes annotated to more specific terms (201):
adrb3a, adrb3b, akt2, angpt1, angpt2a, angpt2b, apc, apex1, areg, arid1aa, arid1ab, atm, atp7b, atr, aurka, aurkb, axin2, bada, badb, bag1, bet1l, birc5b, bmp4, braf, brca2,
bsg, ca9, ccnb1, ccne1, cd59a, cd59b, cd68, cd82a, cd82b, cd9a, cd9b, cdc25b, cdh1, cdh13, cdk2, cdkn1ba, cdkn1bb, cga, chek2, comta, comtb, daxx, dre-mir-152, dre-mir-21-1, dre-mir-21-2,
eftud2, egf, egfra, egfrb, eno2, erap1a, erap1b, erbb2, erbb3a, erbb3b, erbb4a, erbb4b, errfi1a, fgf1a, fgf1b, fgf2, fgf7, foxo3a, foxo3b, gpx3, grb2a, grb2b, gsk3ba, gsk3bb, hoxb13a,
hrasa, hrasb, htra2-10, htra2-14, htra2-3, htra2-4, htra2-6, htra2-7, igfbp3, im:7151449, inha, inhbaa, inhbab, irf1b, jak1, jun, jupa, jupb, kiss1, kita, kitb, kras, lnpep, lta, ly97.2,
mapk1, mapk3, mcm4, mcph1, mlh1, mlh3, mre11a, msh2, msh3, msh6, ncoa1, ncor2, nkx2-1, nlrc11, nlrc8, nlrc9, notch1a, notch1b, pdcd10a, pdcd10b, pdgfra, pdgfrb, pgm1, pik3cb, pik3cd,
pik3r1, pold1, pole, prkcaa, prkcab, ptena, ptenb, ptgs1, rad21a, rad21b, rassf1, rca2.1, rca2.2, rrm2, runx3, shbg, si:busm1-sl7.7, si:ch211-181d7.1, si:ch211-181d7.2, si:ch211-196h16.5, si:ch211-226m16.2, si:ch73-217n20.1, si:ch73-383l1.1, si:dkey-10b15.8, si:dkey-121n8.7,
si:dkey-30c15.12, smad2, smad3a, smad3b, smad4a, smad4b, smad7, socs2, spag9a, spag9b, sparc, spp1, st14a, st14b, stk11, sult1st1, sult1st2, sult1st3, sult1st4, sult1st9, tgfbr3, timp2a, timp2b, timp4.1, timp4.2,
timp4.3, tnfb, tnfrsf1a, top6bl, tp53, tsg101a, tsg101b, tymp, ugt1a4, ugt1a5, ugt1a7, ugt1b1, ugt1b2, ugt1b3, ugt1b4, ugt1b5, ugt1b7, wif1, wnt2, wnt4, wnt4b, wnt5a, wt1a, wt1b, ywhaqa,
ywhaqb

Identifier: DOID:289
Synonyms: ENDO1; endometrioma; endometriomas; endometrioses
Parent terms: is a female reproductive system disease
Child terms with annotated genes: endosalpingiosis (1); endometriosis of pelvic peritoneum (1); endometrial cancer (230); endometriosis of uterus (7)
